Relations of Homo sapiens DNAJB12 in MSigDB transcription factor motif sets, through Pathway Commons

DNAJB12 has its expression controlled by FOXF2; FOXJ1; FOXJ2; FOXO1; FOXQ1; HNF4A; MAZ; NRF1; TFDP1.